Organism: Homo sapiens
Source: Enrichr
Each entry lists genes read from a pathway figure of a published paper.

PMC5979464 F4: TGFB1, AR, GRK2, GRK1, GRK6, GRK5
PMC5979467 F3: SMAD3, SMAD2, SMAD4, MTOR, EGFR, IGF1R, CS, MDM2
PMC3044944 F6: SMAD3, SMAD2, APC, CDH1, KLF4
PMC6037329 F2: ABCG8, TG, ABCA1, ABCG1, CYP7A1, ABCG5, LDLR
PMC5980186 F5: SMAD5, SMAD4, BAMBI, SMAD1, HFE, SMAD7, SMAD6, BMP6
PMC4901281 F7: EPO, IL10, IL6, MYC, PIM1, STAM, CBL
PMC5981095 F3: SOX1, SOX2, CDK5, FYN, HES1, EPHA4, CDC42
PMC4020352 F3: SMAD3, PPM1A, SMAD2, SMAD4, PTEN
PMC5982750 F4: CES1, ABCB1, APC, UGT1A, CES2
PMC5983591 F1: ABCA1, INSIG1, ABCG1, APOE, CD36
PMC5983649 F1: STARD3, RHEB, CAV1, STX6, NPC1, SLC38A9
PMC5983650 F9: BAD, BAX, CALR, BID, ATF4
PMC6862063 F12: SOCS3, SOCS1, IL6, STAT3, IL6R, JAK1, JAK2
PMC5983871 F11: PC, ART1, GBF1, ARF1, PCX, PI4KB, ACBD3
PMC5985295 F2: IFNGR1, STAT2, IFNGR2, IFNAR1, IFNAR2, JAK2
PMC5985295 F5: IRF1, IFNGR1, STAT2, IFNGR2, AK2, IRF9, IFNAR1, JAK2
PMC5985418 F1: CYP27B1, DCT, TRPV5, WNK4, FGFR1, FGFR3, FGF23, SGK1
PMC5985737 F3: ATIC, TG, GCKR, TM6SF2, LYPLAL1, PNPLA3
PMC5986633 F7: RHEB, TSC2, BCAT2, KLF15, MTOR
PMC5986855 F3: DRAM1, DUSP4, ATM, VRK1, MDM2
PMC5987016 F1: MAG, MOG, LBP, CRH, MBP, CD69, TLR4
PMC5987911 F1: HADHB, CDH1, WNT5A, STC2, S100P, CDC20
PMC5988105 F2: TGFB1, SMAD3, SMAD2, SMAD4, SMAD7
PMC5988607 F3: LATS2, LATS1, TAFAZZIN, MST1, LPA
PMC5988709 F1: GAMT, NNMT, BHMT, NAMPT, GNMT, PEMT
PMC5988853 F2: IL22, STAT3, CCL20, IL22B, TYK2, CCR6, JAK2
PMC5988934 F1: MYD88, IRF3, TLR9, TLR8, IRF7, TLR7, PDC
PMC5989100 F2: RHEB, IGF1, TSC2, TSC1, MTOR
PMC5989395 F2: LPAR3, ENPP2, PLAU, LPA, PTGS2, PGF
PMC5989870 F1: MMP7, GSK3B, APC, OSR1, SOX9
PMC5991297 F1: NFAT5, JUN, HMGB1, TNF, S100B, ETS1
PMC5991297 F7: NFAT5, JUN, HMGB1, S100B, ETS1
PMC7204879 F4: PLP2, BCL2, BAX, ATF6, EIF2A, ATF4
PMC5992185 F1: SMAD3, SKI, SMAD2, SMAD4, SKIL, SMAD7
PMC5992185 F2: SMAD3, SKI, SMAD2, SMAD4, HGF, SRF, NODAL, BMP7
PMC5992185 F5: SMAD3, SKI, SMAD2, APC, SMURF2
PMC5992426 F2: CCR2, CCL12, BDNF, CCL2, VCAM1, GFAP, TLR4, ICAM1
PMC5992473 F9: ERBB2, CDK2, PTEN, TCF4, CTCF
PMC5992481 GA1: SMAD3, SMAD2, SMAD4, TGFBR1, TGFBR2
PMC5992481 F5: SMAD3, SMAD2, SMAD4, TGFBR1, TGFBR2

Collection: PFOCR Pathways 2023
